GO term: oxidoreductase activity, acting on single donors with incorporation of molecular oxygen, incorporation of two atoms of oxygen
Species: Schizosaccharomyces pombe
Database: Gene Ontology annotations
Description: Catalysis of an oxidation-reduction (redox) reaction in which hydrogen or electrons are transferred from one donor, and two oxygen atoms is incorporated into a donor.
Identifier: GO:0016702
Parent terms: is a oxidoreductase activity, acting on single donors with incorporation of molecular oxygen; is a dioxygenase activity
Child terms with annotated genes: acireductone dioxygenase (Ni2+-requiring) activity (1); acireductone dioxygenase [iron(II)-requiring] activity (1); fatty acid alpha-dioxygenase activity (1)
Aspect: molecular function
Evidence codes: IEA electronic annotation

Genes annotated directly (1):
- SPOM_SPBC1709.16C (aromatic ring-opening dioxygenase): enables, IEA

Further genes annotated to more specific terms (2):
adi1, mpo1
